Organism: Drosophila melanogaster
Source: Gene Ontology annotations
Aspect: molecular function
Evidence codes: IBA biological aspect of ancestor; IEA electronic annotation

Genes annotated directly (1):
- Asph (Aspartyl beta-hydroxylase): enables, IEA; IBA

GO term: peptidyl-aspartic acid 3-dioxygenase activity
Catalysis of the reaction: protein L-aspartate + 2-oxoglutarate + O2 = protein 3-hydroxy-L-aspartate + succinate + CO2.
Identifier: GO:0062101
Synonyms: peptide-aspartate beta-dioxygenase activity
Parent terms: is a 2-oxoglutarate-dependent dioxygenase activity; is a catalytic activity, acting on a protein
